ZNF594 (zinc finger protein 594)
Homo sapiens, ChEA3 tissue library, liver

Content: genes co-expressed with the factor in samples of this tissue

Co-expressed genes (300):
CPSF6 RBM12B RIF1 ZNF84 MATR3 KIAA0753 FER ATAD2B CHD9 STRN KDM3B KIDINS220 ICE1 ZNF708 ZNF418 UBN2 ZNF507 USP33 ZNF621 FAM13B ZFR SF3B3 LNPEP FNBP1P1 FUBP1
BDP1 ASXL2 SMARCAD1 S100PBP ZNF776 GJA1P1 DCAF16 CCDC14 ZBTB26 VPS13B CCDC15 NIPBL ZNF678 GS1-124K5.2 BIRC6 RPGRIP1L USP34 TBCK SETD2 WDR35 MBD5 ANAPC1 CDK6 TSGA10 ZZZ3
BRIP1 ROCK2 UBR5 ALMS1 MPHOSPH9 CLHC1 TAS2R13 BRWD1 MGA ZNF17 INTS2 RP11-674I16.1 MRE11 CEP295 NFAT5 ZFC3H1 TOP2B RANBP2 CCP110 PMS2 BRAF ARID2 TAS2R3 ZNF780B UBXN7
SP3 AFG2A C6orf163 CEP97 RP11-329J18.4 SENP1 PHB1P6 USP37 XPO1 BAZ1B NSD1 RP11-47I22.4 SF3B1 AGO2 CEP290 KANSL1L ZNF175 HEATR1 CEP170P1 EIF4B CKAP5 CTD-2007H13.1 MTR RICTOR ZNF510
VPS13A SP4 ZNF625 RP11-619A10.1 CTC-471F3.5 ZNF227 QSER1 GTF3C4 TRIM33 ATP7A GIGYF2 RBM33 TAF1 ZNF714 RPL35P3 KDM5A HNRNPA1P16 APC RPL7AP10 RP11-504G3.4 RLIM CBX5 DMTF1 CTD-2027I19.2 RFX3
TET3 R3HDM1 KRIT1 CNOT1 RP11-274B21.1 MKRN5P LRRC37A4P EEF1A1P5 AHCTF1 ZBTB39 ANKRD17 ZNF207 HSPD1P11 ATRX ZBTB34 TMED8 SRSF1 KMT2C BAZ2B SPECC1 TPM3P7 UTRN OGT BLTP1 PPP1R12A
ZNF417 CEP135 CEP128 NAA25 CTCF NCBP1 EXOC4 LRBA POLR1A SMCR8 COX5BP3 CCNT1 BRWD3 POLR2M ZNF724 KNTC1 CDK13 KIF24 DPY19L2 DCP2 ZNF12 SDHDP2 ZSCAN25 PCNX4 ZNF235
PIKFYVE MTF2 ICE2 CCDC144BP RABGAP1 ZNF317 NUDT21 FAM161A CLASP1 ZNF551 VPS41 LARS1 PACRGL ZGRF1 AC005042.2 RPL7P57 TCERG1 TASOR SLF2 SENP5 ACAP2 ATM NUP107 RNF169 EPC2
MTRNR2L7 PRPF40A MMS22L ZNF543 APLF MTREX XRCC2 MORC3 TP53BP1 POLA1 ANKRD27 TRIP12 GAPVD1 NPAT MSH2 SP1 ZNF772 ERC1 MTX3 SHPRH DDX50P1 RP11-995C19.2 TNKS ZNF426 ZNF623
GNL3L TMPPE DCDC2B POLHP1 TPR LIN54 ANKAR ZNF286A PHC3 MKLN1 MBTD1 FANCB RP11-46A10.6 RBBP4 ZNF420 FOXJ2 SMARCE1P1 INO80D TET2 ATXN1L RP11-536C10.3 ZNF234 MAML3 NEDD1 PARD3B
TTF2 ZNF484 PAXBP1 U2SURP ANKRD36 ZNF260 TCF12 HYDIN2 WDFY3 RBM22P4 SKINT1L CARF VPS54 RC3H2 ZMYM4 FXNP2 ZNF225 CEP192 GPR52 HUWE1 BNIP3P27 TMEM232 DSTYK ZC3HAV1L NUP153
POLQ DYRK1A SENP6 THUMPD1 HMGN1P12 WDR33 BBX RP11-366M4.11 ZSCAN12 CIT RP11-759A9.2 MSH6 TAS2R31 KIF14 AC026348.1 POFUT3 CCDC88A TEX10 EMSY ZNF431 DHX9 RP11-520B13.8 FIGNL1 AC003006.7 PCM1
